pore-forming activity
Macaca mulatta, Gene Ontology annotations

An activity in which a protein is inserted into the membrane of another cell where it forms transmembrane pores. Pores disrupts the integrity of the cell membrane, resulting in deregulated ion homeostasis, cellular dysfunction, and can result in cell death.

Identifier: GO:0140911
Synonyms: pore forming activity
Parent terms: is a molecular_function
Aspect: molecular function
Evidence codes: IBA biological aspect of ancestor; IEA electronic annotation

Genes annotated directly (3):
- MMD2 (monocyte to macrophage differentiation associated 2): enables, IEA
- MMD (monocyte to macrophage differentiation associated): enables, IEA
- PRF1 (perforin 1): enables, IEA

Genes annotated directly: enables, IBA (13):
A0A1D5QQV7 A0A5F7ZH18 DEFA1 DEFA4 DEFA6 LOC574310 P60031 P60032 P82319 P82320 RTD1A RTD1B RTD1C
